Transcription factor: SMAD3 (SMAD family member 3)
Organism: Homo sapiens
Source: TFLink, small- and large-scale evidence (part 4 of 4)

Targets, continued:
SIRT3, SIRT4, SIRT5, SIRT6, SIRT7, SIVA1, SIX1, SIX2, SIX4, SIX5, SIX6, SKA1, SKA2, SKA3, SKAP2, SKI, SKIC2, SKIC3, SKIC8, SKIDA1, SKIL, SKOR1, SKP1, SKP2, SLA,
SLAIN1, SLAIN2, SLAMF7, SLAMF9, SLBP, SLC10A2, SLC10A3, SLC10A7, SLC11A2, SLC12A1, SLC12A2, SLC12A4, SLC12A5, SLC12A6, SLC12A8, SLC12A9, SLC13A3, SLC13A5, SLC14A1, SLC14A2, SLC15A4, SLC16A1, SLC16A10, SLC16A11, SLC16A13,
SLC16A14, SLC16A2, SLC16A3, SLC16A5, SLC16A6, SLC16A7, SLC16A9, SLC17A5, SLC17A7, SLC17A8, SLC17A9, SLC18A1, SLC18A2, SLC18B1, SLC19A1, SLC19A2, SLC19A3, SLC1A1, SLC1A3, SLC1A4, SLC1A5, SLC1A7, SLC20A1, SLC20A2, SLC22A11,
SLC22A14, SLC22A15, SLC22A17, SLC22A23, SLC22A3, SLC22A31, SLC22A4, SLC22A5, SLC22A8, SLC23A2, SLC23A3, SLC24A1, SLC24A2, SLC25A1, SLC25A10, SLC25A11, SLC25A12, SLC25A13, SLC25A14, SLC25A15, SLC25A16, SLC25A17, SLC25A19, SLC25A20, SLC25A21,
SLC25A22, SLC25A23, SLC25A24, SLC25A25, SLC25A26, SLC25A27, SLC25A28, SLC25A29, SLC25A3, SLC25A30, SLC25A32, SLC25A33, SLC25A35, SLC25A36, SLC25A37, SLC25A38, SLC25A39, SLC25A4, SLC25A40, SLC25A42, SLC25A44, SLC25A45, SLC25A46, SLC25A48, SLC25A5,
SLC25A51, SLC25A53, SLC25A6, SLC26A10P, SLC26A11, SLC26A2, SLC26A4, SLC26A5, SLC26A6, SLC26A8, SLC27A1, SLC27A2, SLC27A3, SLC27A4, SLC27A5, SLC27A6, SLC29A1, SLC29A2, SLC29A3, SLC2A1, SLC2A10, SLC2A11, SLC2A12, SLC2A13, SLC2A14,
SLC2A3, SLC2A4, SLC2A4RG, SLC2A6, SLC2A8, SLC2A9, SLC30A1, SLC30A2, SLC30A3, SLC30A5, SLC30A6, SLC30A7, SLC30A8, SLC30A9, SLC31A1, SLC31A2, SLC33A1, SLC33A2, SLC34A1, SLC34A2, SLC35A1, SLC35A2, SLC35A3, SLC35A4, SLC35A5,
SLC35B1, SLC35B2, SLC35B3, SLC35B4, SLC35C1, SLC35D1, SLC35D2, SLC35D4, SLC35E1, SLC35E2A, SLC35E2B, SLC35E3, SLC35E4, SLC35F1, SLC35F2, SLC35F3, SLC35F5, SLC35F6, SLC35G1, SLC35G2, SLC35H1, SLC36A1, SLC36A2, SLC36A4, SLC37A1,
SLC37A2, SLC37A3, SLC38A1, SLC38A10, SLC38A12, SLC38A2, SLC38A6, SLC38A7, SLC38A8, SLC38A9, SLC39A1, SLC39A10, SLC39A11, SLC39A13, SLC39A14, SLC39A2, SLC39A3, SLC39A4, SLC39A6, SLC39A7, SLC39A8, SLC39A9, SLC3A2, SLC40A1, SLC41A1,
SLC41A2, SLC41A3, SLC43A1, SLC43A2, SLC43A3, SLC44A1, SLC44A2, SLC44A3, SLC45A2, SLC45A3, SLC45A4, SLC46A1, SLC46A3, SLC47A2, SLC48A1, SLC49A3, SLC49A4, SLC4A11, SLC4A1AP, SLC4A2, SLC4A3, SLC4A4, SLC4A5, SLC4A7, SLC4A8,
SLC4A9, SLC50A1, SLC51A, SLC51B, SLC52A2, SLC52A3, SLC5A11, SLC5A2, SLC5A3, SLC5A5, SLC5A6, SLC60A1, SLC60A2, SLC61A1, SLC66A1, SLC66A1LP, SLC66A2, SLC66A3, SLC67A1, SLC67A2, SLC68A1, SLC6A1, SLC6A11, SLC6A13, SLC6A17,
SLC6A3, SLC6A4, SLC6A6, SLC6A8, SLC71A1, SLC71A2, SLC71A3P, SLC75A1, SLC7A1, SLC7A10, SLC7A11, SLC7A2, SLC7A5, SLC7A6, SLC7A6OS, SLC7A7, SLC7A8, SLC8A1, SLC8A2, SLC8A3, SLC8B1, SLC9A1, SLC9A2, SLC9A4, SLC9A5,
SLC9A6, SLC9A7, SLC9A8, SLC9B1, SLC9B2, SLC9C2, SLC9D1, SLCO1B7, SLCO2A1, SLCO2B1, SLCO3A1, SLCO4A1, SLCO4C1, SLCO5A1, SLF1, SLFN11, SLFN12, SLFN12L, SLFN13, SLFN5, SLIRP, SLIRP-OT1, SLIT1, SLIT2, SLIT3,
SLITRK3, SLITRK5, SLITRK6, SLK, SLMAP, SLPI, SLTM, SLU7, SLX4, SLX4IP, SLX9, SMAD1, SMAD2, SMAD3, SMAD4, SMAD5, SMAD6, SMAD7, SMAGP, SMAP1, SMAP2, SMARCA2, SMARCA4, SMARCA5, SMARCAD1,
SMARCAL1, SMARCB1, SMARCC1, SMARCC2, SMARCD1, SMARCD2, SMARCD3, SMARCE1, SMC1A, SMC1B, SMC2, SMC3, SMC4, SMC5, SMC6, SMCHD1, SMCO2, SMCO4, SMCP, SMCR8, SMDT1, SMG1, SMG5, SMG6, SMG7,
SMG8, SMG9, SMIM1, SMIM10, SMIM10L1, SMIM10L2A, SMIM10L2B, SMIM12, SMIM13, SMIM14, SMIM15, SMIM19, SMIM20, SMIM22, SMIM24, SMIM26, SMIM29, SMIM30, SMIM31, SMIM35, SMIM36, SMIM5, SMIM7, SMIM8, SMKR1,
SMLR1, SMNDC1, SMO, SMOC1, SMOX, SMPD1, SMPD2, SMPD3, SMPD4, SMPDL3A, SMPDL3B, SMR3A, SMS, SMTN, SMTNL2, SMU1, SMUG1, SMURF1, SMURF2, SMYD2, SMYD3, SMYD4, SMYD5, SNAI1, SNAI2,
SNAI3, SNAP23, SNAP29, SNAP47, SNAP91, SNAPC1, SNAPC2, SNAPC3, SNAPC4, SNAPC5, SNAPIN, SNCA, SNCB, SNCG, SND1, SNED1, SNF8, SNIP1, SNORC, SNPH, SNRK, SNRNP200, SNRNP25, SNRNP27, SNRNP35,
SNRNP40, SNRNP48, SNRNP70, SNRPA, SNRPA1, SNRPB, SNRPB2, SNRPC, SNRPD1, SNRPD2, SNRPD3, SNRPE, SNRPF, SNRPG, SNRPN, SNTA1, SNTB1, SNTB2, SNTG2, SNU13, SNUPN, SNURF, SNW1, SNX1, SNX10,
SNX11, SNX12, SNX13, SNX14, SNX15, SNX16, SNX17, SNX18, SNX19, SNX2, SNX21, SNX22, SNX24, SNX25, SNX27, SNX29, SNX3, SNX30, SNX32, SNX33, SNX4, SNX5, SNX7, SNX8, SNX9,
SOAT1, SOAT2, SOBP, SOCS1, SOCS2, SOCS3, SOCS4, SOCS5, SOCS7, SOD1, SOD2, SOD3, SOHLH2, SON, SORBS1, SORBS2, SORBS3, SORCS2, SORD, SORL1, SORT1, SOS1, SOS2, SOST, SOWAHA,
SOWAHB, SOWAHC, SOWAHD, SOX10, SOX11, SOX12, SOX13, SOX14, SOX15, SOX18, SOX2, SOX5, SOX6, SOX7, SOX8, SOX9, SP1, SP100, SP110, SP140, SP140L, SP2, SP3, SP4, SP5,
SP6, SP7, SP8, SPA17, SPAAR, SPACA3, SPACA5, SPACA6, SPACA9, SPACDR, SPAG1, SPAG16, SPAG17, SPAG4, SPAG5, SPAG7, SPAG8, SPAG9, SPANXN4, SPARC, SPART, SPAST, SPATA1, SPATA12, SPATA13,
SPATA17, SPATA2, SPATA20, SPATA24, SPATA2L, SPATA3, SPATA31G1, SPATA33, SPATA4, SPATA6, SPATA7, SPATC1L, SPATS2, SPATS2L, SPC24, SPC25, SPCS1, SPCS2, SPCS3, SPDEF, SPDL1, SPDYA, SPDYC, SPECC1, SPECC1L,
SPEF1, SPEF2, SPEG, SPEN, SPESP1, SPG11, SPG21, SPG7, SPHK1, SPHK2, SPHKAP, SPICE1, SPIDR, SPIN1, SPIN2B, SPIN3, SPIN4, SPINK13, SPINK2, SPINK6, SPINT1, SPINT2, SPIRE1, SPIRE2, SPMAP2L,
SPMIP4, SPMIP5, SPNS1, SPNS2, SPNS3, SPOCD1, SPOCK1, SPOCK2, SPOCK3, SPOP, SPOPL, SPOUT1, SPP1, SPPL2A, SPPL2B, SPPL3, SPR, SPRED1, SPRED2, SPRED3, SPRING, SPRR1A, SPRR1B, SPRR2A, SPRR2D,
SPRR3, SPRTN, SPRY1, SPRY2, SPRY4, SPRYD3, SPRYD4, SPRYD7, SPSB1, SPSB2, SPSB3, SPSB4, SPTAN1, SPTB, SPTBN1, SPTBN2, SPTBN4, SPTBN5, SPTLC1, SPTLC2, SPTLC3, SPTSSA, SPTSSB, SPTY2D1, SPX,
SQLE, SQOR, SQSTM1, SRA1, SRARP, SRBD1, SRC, SRCAP, SRCIN1, SRD5A1, SRD5A3, SREBF1, SREBF2, SREK1, SREK1IP1, SRF, SRFBP1, SRGAP1, SRGAP2, SRGAP2C, SRGAP3, SRGN, SRI, SRM, SRMS,
SRP14, SRP19, SRP54, SRP68, SRP72, SRP9, SRPK1, SRPK2, SRPRA, SRPRB, SRPX, SRPX2, SRR, SRRD, SRRM1, SRRM2, SRRM3, SRRM4, SRRM5, SRRT, SRSF1, SRSF10, SRSF11, SRSF2, SRSF3,
SRSF4, SRSF5, SRSF6, SRSF7, SRSF8, SRSF9, SRXN1, SS18, SS18L1, SS18L2, SSB, SSBP1, SSBP2, SSBP3, SSBP4, SSC5D, SSH1, SSH2, SSH3, SSNA1, SSR1, SSR2, SSR3, SSR4, SSRP1,
SSTR1, SSTR5, SSU72, SSU72L6, SSUH2, SSX2IP, ST13, ST20, ST3GAL1, ST3GAL2, ST3GAL3, ST3GAL4, ST3GAL5, ST3GAL6, ST6GAL1, ST6GAL2, ST6GALNAC2, ST6GALNAC3, ST6GALNAC4, ST6GALNAC5, ST6GALNAC6, ST7, ST7L, ST8SIA1, ST8SIA2,
ST8SIA4, ST8SIA6, STAB1, STAC, STAG1, STAG2, STAG3, STAM, STAM2, STAMBP, STAMBPL1, STAP2, STARD10, STARD13, STARD3, STARD3NL, STARD4, STARD5, STARD6, STARD7, STARD8, STARD9, STAT1, STAT2, STAT3,
STAT4, STAT5B, STAT6, STAU1, STAU2, STC1, STC2, STEAP1, STEAP2, STEAP3, STEAP4, STEEP1, STIL, STIM1, STIM2, STIMATE, STIMATE-MUSTN1, STING1, STIP1, STK10, STK11, STK11IP, STK16, STK17A, STK17B,
STK24, STK25, STK26, STK3, STK32A, STK32B, STK32C, STK33, STK35, STK36, STK38, STK38L, STK4, STK40, STKLD1, STMN1, STMN2, STMN3, STMP1, STN1, STOM, STOML1, STOML2, STON1, STON2,
STOX1, STOX2, STPG1, STPG2, STPG4, STRA6, STRADA, STRADB, STRAP, STRC, STRIP1, STRIP2, STRN, STRN3, STRN4, STT3A, STT3B, STUB1, STUM, STX10, STX11, STX12, STX16, STX16-NPEPL1, STX17,
STX18, STX19, STX1A, STX1B, STX2, STX3, STX4, STX5, STX6, STX7, STX8, STXBP1, STXBP2, STXBP3, STXBP4, STXBP5, STXBP5L, STXBP6, STYK1, STYX, STYXL1, SUB1, SUCLA2, SUCLG1, SUCLG2,
SUCO, SUDS3, SUFU, SUGCT, SUGP1, SUGP2, SUGT1, SULF2, SULT1A2, SULT1B1, SULT1E1, SULT2B1, SULT6B1, SUMF1, SUMF2, SUMO1, SUMO2, SUMO3, SUN1, SUN2, SUN3, SUN5, SUOX, SUPT16H, SUPT20H,
SUPT3H, SUPT4H1, SUPT5H, SUPT6H, SUPT7L, SUPV3L1, SURF1, SURF2, SURF4, SURF6, SUSD1, SUSD4, SUSD6, SUV39H1, SUV39H2, SUZ12, SV2B, SVBP, SVIL, SVIP, SVOPL, SWAP70, SWI5, SWSAP1, SWT1,
SYAP1, SYBU, SYCE1L, SYCE2, SYCE3, SYCP2, SYCP2L, SYDE1, SYDE2, SYF2, SYK, SYMPK, SYN2, SYNC, SYNCRIP, SYNDIG1, SYNE1, SYNE2, SYNE4, SYNGAP1, SYNGR2, SYNGR4, SYNJ1, SYNJ2, SYNJ2BP,
SYNJ2BP-COX16, SYNM, SYNPO, SYNPO2, SYNPO2L, SYNPR, SYNRG, SYP, SYPL1, SYS1, SYS1-DBNDD2, SYSRN, SYT1, SYT11, SYT12, SYT14, SYT17, SYT2, SYT3, SYT5, SYT6, SYT7, SYT8, SYT9, SYTL1,
SYTL2, SYTL3, SYTL4, SYTL5, SYVN1, SZRD1, SZT2, TAB1, TAB2, TAB3, TACC1, TACC2, TACC3, TACO1, TACR1, TACR3, TACSTD2, TADA1, TADA2B, TADA3, TAF1, TAF10, TAF11, TAF12, TAF13,
TAF15, TAF1A, TAF1B, TAF1C, TAF1D, TAF2, TAF3, TAF4, TAF4B, TAF5, TAF5L, TAF6, TAF6L, TAF7, TAF8, TAF9, TAF9B, TAFA2, TAFA3, TAFAZZIN, TAGLN, TAGLN2, TALDO1, TAMM41, TANC1,
TANGO2, TANGO6, TANK, TAOK1, TAOK2, TAOK3, TAP1, TAP2, TAPBP, TAPBPL, TAPT1, TARBP2, TARDBP, TARS1, TARS2, TARS3, TAS1R1, TAS1R3, TAS2R1, TAS2R14, TAS2R38, TASOR, TASOR2, TASP1, TATDN1,
TATDN2, TATDN3, TAX1BP1, TBC1D1, TBC1D10A, TBC1D10B, TBC1D12, TBC1D13, TBC1D14, TBC1D15, TBC1D16, TBC1D17, TBC1D19, TBC1D2, TBC1D20, TBC1D22A, TBC1D22B, TBC1D23, TBC1D24, TBC1D25, TBC1D26, TBC1D28, TBC1D2B, TBC1D30, TBC1D31,
TBC1D32, TBC1D4, TBC1D5, TBC1D7, TBC1D8, TBC1D8B, TBC1D9, TBC1D9B, TBCA, TBCB, TBCC, TBCCD1, TBCD, TBCE, TBCEL, TBCK, TBK1, TBKBP1, TBL1X, TBL1XR1, TBL2, TBL3, TBP, TBPL1, TBX1,
TBX10, TBX15, TBX18, TBX2, TBX22, TBX3, TBX6, TBXA2R, TBXAS1, TCAF1, TCAF2C, TCAIM, TCAP, TCEA1, TCEA2, TCEAL3, TCEAL4, TCEAL8, TCEAL9, TCEANC, TCEANC2, TCERG1, TCERG1L, TCF12, TCF15,
TCF19, TCF20, TCF25, TCF3, TCF4, TCF7, TCF7L1, TCF7L2, TCFL5, TCHHL1, TCHP, TCIRG1, TCN1, TCN2, TCOF1, TCP1, TCP11, TCP11L1, TCP11L2, TCTA, TCTN1, TCTN2, TCTN3, TDG, TDP1,
TDP2, TDRD1, TDRD10, TDRD3, TDRD7, TDRKH, TDRP, TEAD1, TEAD2, TEAD3, TEAD4, TEC, TECPR1, TECPR2, TECR, TECRL, TEDC1, TEDC2, TEF, TEFM, TEKT1, TEKT2, TEKT3, TEKTIP1, TELO2,
TEN1, TENM1, TENM2, TENM3, TENM4, TENT2, TENT4A, TENT4B, TENT5A, TENT5B, TENT5C, TEP1, TEPSIN, TERF1, TERF2, TERF2IP, TERT, TES, TESC, TESK1, TESK2, TESMIN, TET1, TET2, TET3,
TEX10, TEX14, TEX15, TEX19, TEX2, TEX22, TEX261, TEX264, TEX30, TEX38, TEX48, TEX52, TEX53, TEX55, TEX9, TFAM, TFAP2A, TFAP2C, TFAP4, TFB1M, TFB2M, TFCP2, TFCP2L1, TFDP1, TFDP2,
TFE3, TFEB, TFEC, TFF1, TFF3, TFG, TFIP11, TFPI, TFPI2, TFPT, TFR2, TFRC, TG, TGDS, TGFA, TGFB1, TGFB1I1, TGFB2, TGFB3, TGFBI, TGFBR1, TGFBR2, TGFBR3, TGFBR3L, TGFBRAP1,
TGIF1, TGIF2, TGIF2-RAB5IF, TGM2, TGM5, TGOLN2, TGS1, TH, THADA, THAP1, THAP10, THAP11, THAP12, THAP2, THAP3, THAP4, THAP5, THAP6, THAP7, THAP8, THAP9, THBD, THBS1, THBS2, THBS3,
THBS4, THEM4, THEM6, THG1L, THNSL1, THNSL2, THOC1, THOC2, THOC3, THOC5, THOC6, THOC7, THOP1, THRA, THRAP3, THRB, THSD1, THSD4, THSD7A, THSD8, THTPA, THUMPD1, THUMPD2, THUMPD3, THY1,
THYN1, TIA1, TIAL1, TIAM1, TIAM2, TICAM1, TICAM2, TICRR, TIFA, TIGAR, TIGD1, TIGD2, TIGD3, TIGD4, TIGD5, TIGD6, TIGD7, TIMCC, TIMELESS, TIMM10, TIMM10B, TIMM13, TIMM17A, TIMM17B, TIMM21,
TIMM22, TIMM23, TIMM23B, TIMM29, TIMM44, TIMM50, TIMM8A, TIMM8B, TIMM9, TIMMDC1, TIMP1, TIMP2, TIMP3, TIMP4, TINAG, TINAGL1, TINCR, TINF2, TIPARP, TIPE1, TIPE2, TIPE3, TIPIN, TIPRL, TIRAP,
TJAP1, TJP1, TJP2, TJP3, TK1, TK2, TKFC, TKT, TLCD1, TLCD2, TLCD3A, TLCD3B, TLCD4, TLCD4-RWDD3, TLCD5, TLDC2, TLE1, TLE2, TLE3, TLE4, TLE5, TLE6, TLK1, TLK2, TLL1,
TLL2, TLN1, TLN2, TLNRD1, TLR1, TLR10, TLR3, TLR4, TLR5, TLR6, TLR9, TM2D1, TM2D2, TM2D3, TM4SF1, TM4SF19, TM4SF4, TM4SF5, TM6SF2, TM7SF2, TM7SF3, TM9SF1, TM9SF2, TM9SF3, TM9SF4,
TMA16, TMA7, TMBIM1, TMBIM4, TMBIM6, TMC1, TMC4, TMC5, TMC6, TMC7, TMC8, TMCC1, TMCC2, TMCC3, TMCO1, TMCO2, TMCO4, TMCO5A, TMCO6, TMED1, TMED10, TMED2, TMED3, TMED4, TMED5,
TMED7, TMED9, TMEFF1, TMEFF2, TMEM100, TMEM101, TMEM102, TMEM105, TMEM106B, TMEM106C, TMEM107, TMEM108, TMEM109, TMEM11, TMEM115, TMEM116, TMEM117, TMEM120A, TMEM120B, TMEM121, TMEM121B, TMEM123, TMEM125, TMEM126A, TMEM126B,
TMEM127, TMEM128, TMEM129, TMEM130, TMEM131, TMEM131L, TMEM132A, TMEM132B, TMEM134, TMEM135, TMEM138, TMEM139, TMEM140, TMEM141, TMEM143, TMEM144, TMEM147, TMEM14A, TMEM14B, TMEM14C, TMEM150A, TMEM150B, TMEM154, TMEM156, TMEM158,
TMEM160, TMEM161A, TMEM161B, TMEM164, TMEM165, TMEM167B, TMEM168, TMEM169, TMEM17, TMEM170A, TMEM170B, TMEM171, TMEM175, TMEM177, TMEM178A, TMEM179B, TMEM18, TMEM181, TMEM182, TMEM183A, TMEM184A, TMEM184B, TMEM184C, TMEM185A, TMEM185B,
TMEM186, TMEM187, TMEM192, TMEM198, TMEM200A, TMEM200B, TMEM200C, TMEM201, TMEM203, TMEM205, TMEM208, TMEM209, TMEM212, TMEM214, TMEM215, TMEM216, TMEM217, TMEM218, TMEM219, TMEM221, TMEM222, TMEM223, TMEM229B, TMEM230, TMEM231,
TMEM232, TMEM234, TMEM235, TMEM237, TMEM238, TMEM238L, TMEM240, TMEM242, TMEM243, TMEM244, TMEM245, TMEM248, TMEM25, TMEM250, TMEM253, TMEM254, TMEM255B, TMEM256, TMEM256-PLSCR3, TMEM258, TMEM259, TMEM260, TMEM263, TMEM265, TMEM266,
TMEM267, TMEM268, TMEM33, TMEM35B, TMEM37, TMEM38A, TMEM39A, TMEM39B, TMEM40, TMEM41A, TMEM41B, TMEM42, TMEM43, TMEM44, TMEM45A, TMEM45B, TMEM47, TMEM50A, TMEM50B, TMEM51, TMEM52, TMEM52B, TMEM53, TMEM54, TMEM59,
TMEM59L, TMEM60, TMEM62, TMEM63A, TMEM63B, TMEM63C, TMEM64, TMEM65, TMEM67, TMEM68, TMEM69, TMEM70, TMEM71, TMEM72, TMEM74, TMEM74B, TMEM79, TMEM80, TMEM82, TMEM86A, TMEM87A, TMEM87B, TMEM8B, TMEM9, TMEM91,
TMEM92, TMEM94, TMEM95, TMEM97, TMEM98, TMEM9B, TMF1, TMIE, TMIGD3, TMOD1, TMOD2, TMOD3, TMPO, TMPPE, TMPRSS11D, TMPRSS11E, TMPRSS11F, TMPRSS13, TMPRSS15, TMPRSS3, TMPRSS4, TMPRSS7, TMPRSS9, TMSB10, TMSB15A,
TMSB15B, TMSB4X, TMT1A, TMT1B, TMTC1, TMTC2, TMTC3, TMTC4, TMUB1, TMUB2, TMX1, TMX2, TMX3, TMX4, TNC, TNFAIP1, TNFAIP2, TNFAIP3, TNFAIP6, TNFAIP8, TNFRSF10A, TNFRSF10B, TNFRSF10C, TNFRSF10D, TNFRSF11A,
TNFRSF11B, TNFRSF12A, TNFRSF14, TNFRSF18, TNFRSF19, TNFRSF1A, TNFRSF21, TNFRSF4, TNFRSF6B, TNFRSF8, TNFRSF9, TNFSF10, TNFSF12, TNFSF13, TNFSF13B, TNFSF15, TNFSF18, TNFSF9, TNIK, TNIP1, TNIP2, TNIP3, TNK1, TNK2, TNKS,
TNKS2, TNNC1, TNNC2, TNNI2, TNNI3, TNNI3K, TNNT1, TNNT2, TNNT3, TNPO1, TNPO2, TNPO3, TNR, TNRC18, TNRC6A, TNRC6B, TNRC6C, TNS1, TNS2, TNS3, TNS4, TNXB, TOB1, TOB2, TOE1,
TOGARAM1, TOGARAM2, TOLLIP, TOM1, TOM1L1, TOM1L2, TOMM20, TOMM20L, TOMM22, TOMM34, TOMM40, TOMM40L, TOMM5, TOMM6, TOMM7, TOMM70, TONSL, TOP1, TOP1MT, TOP2A, TOP2B, TOP3A, TOP3B, TOP6BL, TOPBP1,
TOPORS, TOR1A, TOR1AIP1, TOR1AIP2, TOR1B, TOR2A, TOR3A, TOR4A, TOX2, TOX3, TOX4, TP53, TP53BP1, TP53BP2, TP53I11, TP53I13, TP53I3, TP53INP1, TP53INP2, TP53TG5, TPBG, TPBGL, TPCN1, TPCN2, TPD52,
TPD52L1, TPD52L2, TPGS1, TPGS2, TPH2, TPI1, TPK1, TPM1, TPM2, TPM3, TPM4, TPMT, TPP1, TPP2, TPPP, TPR, TPRA1, TPRG1, TPRG1L, TPRKB, TPRN, TPRX1, TPST1, TPST2, TPT1,
TPX2, TRA2A, TRA2B, TRABD, TRABD2A, TRABD2B, TRAC, TRADD, TRAF1, TRAF2, TRAF3, TRAF3IP2, TRAF4, TRAF5, TRAF6, TRAF7, TRAFD1, TRAIP, TRAJ10, TRAJ2, TRAJ23, TRAJ3, TRAJ42, TRAJ43, TRAJ52,
TRAJ6, TRAJ61, TRAJ7, TRAK1, TRAK2, TRAM1, TRAM1L1, TRAM2, TRANK1, TRAP1, TRAPPC1, TRAPPC10, TRAPPC11, TRAPPC12, TRAPPC13, TRAPPC14, TRAPPC2, TRAPPC2B, TRAPPC2L, TRAPPC3, TRAPPC4, TRAPPC5, TRAPPC6A, TRAPPC6B, TRAPPC8,
TRAPPC9, TRAT1, TRAV10, TRAV12-2, TRAV13-1, TRAV13-2, TRAV17, TRAV18, TRAV26-1, TRAV26-2, TRAV3, TRAV36DV7, TRAV40, TRAV41, TRAV5, TRAV6, TRAV8-2, TRAV8-6, TRAV9-2, TRBJ2-1, TRBJ2-2, TRBV10-3, TRBV13, TRBV30, TRDMT1,
TRDV3, TREM1, TRERF1, TREX1, TREX2, TRGV1, TRGV9, TRHDE, TRIAP1, TRIB1, TRIB2, TRIB3, TRIL, TRIM11, TRIM13, TRIM14, TRIM16, TRIM16L, TRIM17, TRIM2, TRIM21, TRIM23, TRIM24, TRIM25, TRIM26,
TRIM27, TRIM28, TRIM29, TRIM3, TRIM31, TRIM32, TRIM33, TRIM34, TRIM35, TRIM36, TRIM37, TRIM38, TRIM39, TRIM4, TRIM41, TRIM44, TRIM45, TRIM46, TRIM47, TRIM5, TRIM52, TRIM54, TRIM55, TRIM56, TRIM58,
TRIM59, TRIM6, TRIM6-TRIM34, TRIM61, TRIM62, TRIM63, TRIM65, TRIM66, TRIM68, TRIM69, TRIM7, TRIM71, TRIM8, TRIM9, TRIO, TRIOBP, TRIP10, TRIP11, TRIP12, TRIP13, TRIP4, TRIP6, TRIQK, TRIR, TRIT1,
TRMO, TRMT1, TRMT10A, TRMT10B, TRMT10C, TRMT11, TRMT112, TRMT13, TRMT1L, TRMT2A, TRMT2B, TRMT44, TRMT5, TRMT6, TRMT61A, TRMT61B, TRMT9B, TRMU, TRNAU1AP, TRNP1, TRNT1, TROAP, TRPC1, TRPC4, TRPC4AP,
TRPC5, TRPC6, TRPM2, TRPM3, TRPM4, TRPM7, TRPM8, TRPS1, TRPT1, TRPV2, TRPV3, TRPV4, TRPV6, TRUB1, TRUB2, TSACC, TSC1, TSC2, TSC22D1, TSC22D2, TSC22D3, TSC22D4, TSEN15, TSEN2, TSEN34,
TSEN54, TSFM, TSG101, TSGA10, TSHR, TSHZ1, TSHZ2, TSHZ3, TSKU, TSLIG1, TSLIG2, TSLIG3A, TSLIG3B, TSLIG3C, TSLP, TSN, TSNARE1, TSNAX, TSNAX-DISC1, TSNAXIP1, TSPAN1, TSPAN10, TSPAN11, TSPAN12, TSPAN13,
TSPAN14, TSPAN15, TSPAN17, TSPAN18, TSPAN19, TSPAN2, TSPAN3, TSPAN31, TSPAN33, TSPAN4, TSPAN5, TSPAN6, TSPAN8, TSPAN9, TSPEAR, TSPO, TSPO2, TSPYL1, TSPYL2, TSPYL4, TSPYL5, TSPYL6, TSR1, TSR2, TSR3,
TSSC4, TSSK3, TSSK6, TST, TSTD1, TSTD2, TSTD3P, TTBK1, TTBK2, TTC1, TTC12, TTC13, TTC14, TTC16, TTC17, TTC19, TTC21A, TTC21B, TTC22, TTC23, TTC23L, TTC27, TTC28, TTC3, TTC31,
TTC32, TTC33, TTC34, TTC36, TTC38, TTC39A, TTC39B, TTC39C, TTC4, TTC5, TTC6, TTC7A, TTC7B, TTC8, TTC9, TTC9B, TTC9C, TTF1, TTF2, TTI1, TTI2, TTK, TTL, TTLL1, TTLL11,
TTLL12, TTLL13, TTLL3, TTLL4, TTLL5, TTLL6, TTLL7, TTLL8, TTLL9, TTN, TTPA, TTPAL, TTYH1, TTYH2, TTYH3, TUB, TUBA1A, TUBA1B, TUBA1C, TUBA4A, TUBA4B, TUBA8, TUBAL3, TUBB, TUBB2A,
TUBB3, TUBB4A, TUBB4B, TUBB6, TUBD1, TUBE1, TUBG1, TUBG2, TUBGCP2, TUBGCP3, TUBGCP4, TUBGCP5, TUBGCP6, TUFM, TUFT1, TULP2, TULP3, TULP4, TUSC1, TUSC2, TUSC3, TUT1, TUT4, TUT7, TVP23A,
TVP23B, TVP23C, TWF1, TWF2, TWIST1, TWNK, TWSG1, TXK, TXLNA, TXLNB, TXLNG, TXN, TXN2, TXNDC11, TXNDC12, TXNDC15, TXNDC16, TXNDC17, TXNDC5, TXNDC9, TXNIP, TXNL1, TXNL4A, TXNL4B, TXNRD1,
TXNRD2, TYK2, TYMP, TYMS, TYRP1, TYSND1, TYW1, TYW1B, TYW2, TYW3, TYW5, TZMP1, U2AF1L4, U2AF2, U2SURP, UACA, UAP1, UAP1L1, UBA1, UBA2, UBA3, UBA5, UBA52, UBA6, UBA7,
UBAC1, UBAC2, UBALD1, UBALD2, UBAP1, UBAP2, UBAP2L, UBASH3B, UBB, UBC, UBE2A, UBE2B, UBE2C, UBE2D1, UBE2D2, UBE2D3, UBE2D4, UBE2E1, UBE2E2, UBE2E3, UBE2F, UBE2F-SCLY, UBE2G1, UBE2G2, UBE2H,
UBE2I, UBE2J2, UBE2K, UBE2L3, UBE2L5, UBE2L6, UBE2M, UBE2N, UBE2O, UBE2Q1, UBE2Q2, UBE2QL1, UBE2R2, UBE2S, UBE2T, UBE2V1, UBE2V2, UBE2W, UBE2Z, UBE3A, UBE3B, UBE3C, UBE3D, UBE4A, UBE4B,
UBFD1, UBIAD1, UBL3, UBL4A, UBL5, UBL7, UBLCP1, UBN1, UBN2, UBOX5, UBP1, UBQLN1, UBQLN2, UBQLN4, UBR1, UBR2, UBR3, UBR4, UBR5, UBR7, UBTD1, UBTD2, UBTF, UBXN1, UBXN10,
UBXN11, UBXN2A, UBXN2B, UBXN4, UBXN6, UBXN7, UBXN8, UCHL1, UCHL3, UCHL5, UCK1, UCK2, UCKL1, UCN2, UCP1, UCP2, UEVLD, UFC1, UFD1, UFL1, UFM1, UFSP1, UFSP2, UGCG, UGDH,
UGGT1, UGGT2, UGP2, UGT1A5, UGT1A6, UGT2B4, UGT2B7, UGT8, UHMK1, UHRF1, UHRF2, UIMC1, ULBP1, ULBP2, ULBP3, ULK1, ULK2, ULK3, ULK4, UMAD1, UMODL1, UMPS, UNC119, UNC119B, UNC13B,
UNC13D, UNC45A, UNC50, UNC5A, UNC5B, UNC5C, UNC5CL, UNC5D, UNC79, UNC80, UNC93B1, UNCX, UNG, UNK, UNKL, UPF1, UPF2, UPF3A, UPF3B, UPK2, UPK3B, UPK3BL1, UPP1, UPP2, UPRT,
UQCC1, UQCC2, UQCC3, UQCC4, UQCC5, UQCC6, UQCR10, UQCR11, UQCRB, UQCRC1, UQCRC2, UQCRH, UQCRQ, URB1, URB2, URGCP, URGCP-MRPS24, URI1, URM1, UROD, UROS, USB1, USE1, USF1, USF2,
USF3, USH1G, USHBP1, USO1, USP1, USP10, USP11, USP12, USP13, USP14, USP15, USP16, USP18, USP19, USP2, USP20, USP21, USP22, USP24, USP25, USP27X, USP28, USP3, USP30, USP31,
USP32, USP33, USP34, USP35, USP36, USP37, USP38, USP39, USP4, USP40, USP41P, USP42, USP43, USP44, USP45, USP46, USP47, USP48, USP49, USP5, USP53, USP54, USP6NL, USP7, USP8,
USP9X, USPL1, UST, UTP11, UTP14A, UTP15, UTP18, UTP20, UTP23, UTP25, UTP3, UTP4, UTP6, UTRN, UTS2B, UVRAG, UVSSA, UXS1, UXT, VAC14, VAMP1, VAMP2, VAMP3, VAMP4, VAMP7,
VAMP8, VANGL1, VANGL2, VAPA, VAPB, VARS1, VARS2, VASH1, VASH2, VASN, VASP, VAT1, VAV1, VAV2, VAV3, VAX1, VAX2, VBP1, VCAM1, VCF1, VCF2, VCL, VCP, VCPIP1, VCPKMT,
VDAC1, VDAC2, VDAC3, VDR, VEGFA, VEGFB, VEGFC, VEGFD, VEPH1, VEZF1, VEZT, VGF, VGLL1, VGLL3, VGLL4, VHL, VIL1, VILL, VIM, VIP, VIPAS39, VIPR1, VIRMA, VIT, VKORC1,
VKORC1L1, VLDLR, VMA12, VMA21, VMA22, VMAC, VMO1, VMP1, VNN1, VNN2, VNN3P, VOPP1, VPS11, VPS13A, VPS13B, VPS13C, VPS13D, VPS16, VPS18, VPS25, VPS26A, VPS26B, VPS26C, VPS28, VPS29,
VPS33A, VPS33B, VPS35, VPS35L, VPS36, VPS37A, VPS37B, VPS37C, VPS37D, VPS39, VPS41, VPS45, VPS4A, VPS4B, VPS50, VPS51, VPS52, VPS53, VPS54, VPS72, VPS8, VPS9D1, VRK1, VRK2, VRK3,
VRTN, VSIG1, VSIG10, VSIG10L, VSIG8, VSIR, VSNL1, VSTM2A, VSTM2L, VSTM4, VTA1, VTCN1, VTI1A, VTI1B, VTN, VWA1, VWA2, VWA3A, VWA3B, VWA5A, VWA5B1, VWA5B2, VWA7, VWA8, VWCE,
VWDE, VXN, WAC, WAPL, WARS1, WARS2, WAS, WASF1, WASF2, WASF3, WASHC2A, WASHC2C, WASHC3, WASHC4, WASHC5, WASL, WBP1, WBP11, WBP1L, WBP2, WBP4, WDCP, WDFY1, WDFY2, WDFY3,
WDHD1, WDPCP, WDR1, WDR11, WDR12, WDR13, WDR17, WDR18, WDR19, WDR20, WDR24, WDR25, WDR26, WDR27, WDR3, WDR31, WDR33, WDR35, WDR36, WDR37, WDR38, WDR4, WDR41, WDR43, WDR45,
WDR45B, WDR46, WDR47, WDR48, WDR49, WDR5, WDR53, WDR54, WDR55, WDR59, WDR5B, WDR6, WDR62, WDR7, WDR70, WDR73, WDR74, WDR75, WDR76, WDR77, WDR81, WDR82, WDR83, WDR83OS, WDR87,
WDR89, WDR90, WDR91, WDR93, WDR97, WDSUB1, WDTC1, WEE1, WFDC1, WFDC3, WFIKKN1, WFS1, WHAMM, WHR1, WHRN, WIPF1, WIPF2, WIPF3, WIPI1, WIPI2, WIZ, WLS, WNK1, WNK2, WNK3,
WNK4, WNT10A, WNT10B, WNT11, WNT2, WNT2B, WNT3, WNT3A, WNT4, WNT5A, WNT5B, WNT6, WNT7A, WNT7B, WNT9A, WRAP53, WRAP73, WRN, WRNIP1, WSB1, WSB2, WSCD2, WT1, WTAP, WTIP,
WWC1, WWC2, WWC3, WWOX, WWP1, WWP2, WWTR1, XAB2, XBP1, XDH, XIAP, XIRP1, XIRP2, XK, XKR4, XKR5, XKR6, XKR8, XKR9, XKRX, XPA, XPC, XPNPEP1, XPNPEP3, XPO1,
XPO4, XPO5, XPO6, XPO7, XPOT, XPR1, XRCC1, XRCC2, XRCC3, XRCC4, XRCC5, XRCC6, XRN1, XRN2, XRRA1, XTBD1, XXYLT1, XYLB, XYLT1, XYLT2, YAE1, YAF2, YAP1, YARS1, YARS2,
YBEY, YBX1, YBX2, YBX3, YDJC, YEATS2, YEATS4, YES1, YIF1A, YIF1B, YIPF1, YIPF2, YIPF3, YIPF4, YIPF5, YIPF6, YIPF7, YJU2, YJU2B, YKT6, YLPM1, YME1L1, YOD1, YPEL1, YPEL2,
YPEL3, YPEL4, YPEL5, YRDC, YTHDC1, YTHDC2, YTHDF1, YTHDF2, YTHDF3, YWHAB, YWHAE, YWHAG, YWHAH, YWHAQ, YWHAZ, YY1, YY1AP1, ZACN, ZAR1L, ZBBX, ZBED1, ZBED10P, ZBED11, ZBED2, ZBED3,
ZBED4, ZBED5, ZBED6, ZBED8, ZBED8L, ZBP1, ZBTB1, ZBTB10, ZBTB11, ZBTB12, ZBTB14, ZBTB16, ZBTB17, ZBTB18, ZBTB2, ZBTB20, ZBTB21, ZBTB22, ZBTB24, ZBTB25, ZBTB26, ZBTB3, ZBTB32, ZBTB33, ZBTB34,
ZBTB35, ZBTB37, ZBTB38, ZBTB39, ZBTB4, ZBTB40, ZBTB41, ZBTB43, ZBTB44, ZBTB45, ZBTB46, ZBTB47, ZBTB48, ZBTB49, ZBTB5, ZBTB6, ZBTB7A, ZBTB7B, ZBTB7C, ZBTB8A, ZBTB8B, ZBTB9, ZC2HC1A, ZC2HC1C, ZC3H10,
ZC3H11A, ZC3H11D, ZC3H12A, ZC3H12C, ZC3H12D, ZC3H13, ZC3H14, ZC3H15, ZC3H18, ZC3H3, ZC3H4, ZC3H6, ZC3H7A, ZC3H7B, ZC3H8, ZC3HAV1, ZC3HAV1L, ZC3HC1, ZCCHC10, ZCCHC14, ZCCHC17, ZCCHC18, ZCCHC2, ZCCHC24, ZCCHC4,
ZCCHC7, ZCCHC8, ZCCHC9, ZCRB1, ZCWPW1, ZCWPW2, ZDBF2, ZDHHC1, ZDHHC12, ZDHHC13, ZDHHC14, ZDHHC15, ZDHHC16, ZDHHC17, ZDHHC18, ZDHHC20, ZDHHC21, ZDHHC22, ZDHHC23, ZDHHC24, ZDHHC3, ZDHHC4, ZDHHC5, ZDHHC6, ZDHHC7,
ZDHHC8, ZDHHC9, ZEB1, ZEB2, ZER1, ZFAND1, ZFAND2A, ZFAND2B, ZFAND3, ZFAND4, ZFAND5, ZFAND6, ZFAT, ZFC3H1, ZFHX2, ZFHX3, ZFHX4, ZFP1, ZFP14, ZFP2, ZFP28, ZFP30, ZFP36, ZFP36L1, ZFP36L2,
ZFP37, ZFP41, ZFP42, ZFP57, ZFP62, ZFP64, ZFP69, ZFP69B, ZFP82, ZFP90, ZFP91, ZFP91-CNTF, ZFPL1, ZFPM1, ZFPM2, ZFR, ZFTRAF1, ZFX, ZFYVE1, ZFYVE16, ZFYVE19, ZFYVE21, ZFYVE26, ZFYVE27, ZFYVE28,
ZFYVE9, ZG16, ZG16B, ZGPAT, ZGRF1, ZHX1, ZHX1-C8orf76, ZHX2, ZHX3, ZIC1, ZIC2, ZIC3, ZIC5, ZKSCAN1, ZKSCAN2, ZKSCAN3, ZKSCAN4, ZKSCAN5, ZKSCAN8, ZMAT1, ZMAT2, ZMAT4, ZMAT5, ZMIZ1, ZMIZ2,
ZMPSTE24, ZMYM1, ZMYM2, ZMYM3, ZMYM4, ZMYM5, ZMYM6, ZMYND10, ZMYND11, ZMYND12, ZMYND15, ZMYND19, ZMYND8, ZNF10, ZNF100, ZNF101, ZNF106, ZNF107, ZNF112, ZNF114, ZNF117, ZNF12, ZNF121, ZNF133, ZNF134,
ZNF135, ZNF136, ZNF138, ZNF14, ZNF140, ZNF141, ZNF142, ZNF143, ZNF146, ZNF148, ZNF155, ZNF16, ZNF160, ZNF165, ZNF169, ZNF17, ZNF174, ZNF175, ZNF177, ZNF18, ZNF180, ZNF181, ZNF182, ZNF184, ZNF185,
ZNF189, ZNF19, ZNF195, ZNF197, ZNF2, ZNF20, ZNF200, ZNF202, ZNF205, ZNF207, ZNF211, ZNF212, ZNF213, ZNF214, ZNF215, ZNF217, ZNF219, ZNF221, ZNF222, ZNF223, ZNF224, ZNF225, ZNF226, ZNF227, ZNF23,
ZNF230, ZNF232, ZNF233, ZNF234, ZNF235, ZNF236, ZNF239, ZNF24, ZNF248, ZNF25, ZNF250, ZNF251, ZNF253, ZNF254, ZNF256, ZNF26, ZNF260, ZNF263, ZNF264, ZNF266, ZNF267, ZNF268, ZNF273, ZNF274, ZNF275,
ZNF276, ZNF277, ZNF28, ZNF280B, ZNF280C, ZNF280D, ZNF281, ZNF282, ZNF283, ZNF284, ZNF286A, ZNF286B, ZNF287, ZNF292, ZNF296, ZNF3, ZNF30, ZNF300, ZNF302, ZNF304, ZNF311, ZNF316, ZNF317, ZNF318, ZNF319,
ZNF32, ZNF320, ZNF321P, ZNF322, ZNF324, ZNF324B, ZNF326, ZNF329, ZNF331, ZNF333, ZNF334, ZNF335, ZNF337, ZNF33A, ZNF33B, ZNF34, ZNF341, ZNF343, ZNF346, ZNF347, ZNF35, ZNF350, ZNF354A, ZNF354B, ZNF358,
ZNF362, ZNF365, ZNF367, ZNF37A, ZNF383, ZNF384, ZNF385A, ZNF385B, ZNF385D, ZNF391, ZNF394, ZNF395, ZNF396, ZNF397, ZNF398, ZNF407, ZNF408, ZNF41, ZNF410, ZNF414, ZNF416, ZNF417, ZNF419, ZNF420, ZNF423,
ZNF425, ZNF426, ZNF428, ZNF43, ZNF430, ZNF431, ZNF432, ZNF433, ZNF436, ZNF438, ZNF439, ZNF44, ZNF440, ZNF441, ZNF442, ZNF443, ZNF444, ZNF445, ZNF446, ZNF449, ZNF45, ZNF451, ZNF460, ZNF461, ZNF462,
ZNF468, ZNF470, ZNF473, ZNF474, ZNF48, ZNF480, ZNF483, ZNF484, ZNF485, ZNF486, ZNF487, ZNF488, ZNF490, ZNF491, ZNF496, ZNF497, ZNF500, ZNF501, ZNF503, ZNF507, ZNF510, ZNF511, ZNF511-PRAP1, ZNF512, ZNF512B,
ZNF513, ZNF514, ZNF516, ZNF517, ZNF518A, ZNF518B, ZNF519, ZNF521, ZNF524, ZNF525, ZNF526, ZNF527, ZNF528, ZNF529, ZNF530, ZNF532, ZNF536, ZNF540, ZNF543, ZNF544, ZNF546, ZNF547, ZNF548, ZNF549, ZNF550,
ZNF551, ZNF552, ZNF554, ZNF555, ZNF557, ZNF558, ZNF559, ZNF561, ZNF562, ZNF563, ZNF564, ZNF565, ZNF566, ZNF567, ZNF568, ZNF569, ZNF57, ZNF570, ZNF571, ZNF572, ZNF573, ZNF574, ZNF575, ZNF576, ZNF579,
ZNF580, ZNF581, ZNF584, ZNF585A, ZNF585B, ZNF586, ZNF587, ZNF587B, ZNF589, ZNF592, ZNF593, ZNF594, ZNF595, ZNF596, ZNF598, ZNF599, ZNF600, ZNF605, ZNF606, ZNF607, ZNF608, ZNF609, ZNF611, ZNF613, ZNF614,
ZNF615, ZNF616, ZNF618, ZNF619, ZNF620, ZNF621, ZNF622, ZNF623, ZNF624, ZNF625, ZNF625-ZNF20, ZNF626, ZNF627, ZNF628, ZNF629, ZNF638, ZNF639, ZNF641, ZNF644, ZNF646, ZNF649, ZNF652, ZNF653, ZNF654, ZNF655,
ZNF658, ZNF664, ZNF667, ZNF668, ZNF669, ZNF670, ZNF670-ZNF695, ZNF671, ZNF672, ZNF674, ZNF675, ZNF678, ZNF680, ZNF681, ZNF682, ZNF684, ZNF687, ZNF688, ZNF689, ZNF69, ZNF691, ZNF692, ZNF695, ZNF696, ZNF697,
ZNF699, ZNF7, ZNF70, ZNF700, ZNF701, ZNF703, ZNF704, ZNF705A, ZNF706, ZNF707, ZNF708, ZNF709, ZNF71, ZNF710, ZNF713, ZNF714, ZNF717, ZNF718, ZNF721, ZNF724, ZNF730, ZNF736, ZNF74, ZNF740, ZNF746,
ZNF747, ZNF749, ZNF750, ZNF75A, ZNF75D, ZNF76, ZNF761, ZNF763, ZNF764, ZNF765, ZNF766, ZNF768, ZNF77, ZNF770, ZNF771, ZNF772, ZNF773, ZNF774, ZNF775, ZNF776, ZNF778, ZNF780A, ZNF780B, ZNF782, ZNF783,
ZNF784, ZNF785, ZNF786, ZNF787, ZNF789, ZNF79, ZNF790, ZNF791, ZNF792, ZNF793, ZNF799, ZNF8, ZNF800, ZNF805, ZNF808, ZNF81, ZNF813, ZNF814, ZNF816, ZNF821, ZNF823, ZNF827, ZNF829, ZNF83, ZNF830,
ZNF831, ZNF836, ZNF837, ZNF839, ZNF84, ZNF841, ZNF843, ZNF844, ZNF845, ZNF846, ZNF850, ZNF852, ZNF853, ZNF860, ZNF862, ZNF865, ZNF875, ZNF878, ZNF879, ZNF880, ZNF888, ZNF891, ZNF91, ZNF92, ZNF93,
ZNFX1, ZNG1A, ZNG1B, ZNG1C, ZNG1E, ZNG1F, ZNHIT1, ZNHIT2, ZNHIT3, ZNHIT6, ZNRD2, ZNRF1, ZNRF2, ZNRF3, ZP1, ZPLD1, ZPR1, ZRANB2, ZRANB3, ZRSR2, ZSCAN12, ZSCAN16, ZSCAN18, ZSCAN2, ZSCAN20,
ZSCAN21, ZSCAN22, ZSCAN23, ZSCAN25, ZSCAN26, ZSCAN29, ZSCAN30, ZSCAN31, ZSCAN32, ZSCAN5A, ZSCAN9, ZSWIM1, ZSWIM2, ZSWIM3, ZSWIM4, ZSWIM5, ZSWIM6, ZSWIM7, ZSWIM8, ZSWIM9, ZUP1, ZW10, ZWILCH, ZWINT, ZXDB,
ZXDC, ZYG11B, ZYX, ZZEF1, ZZZ3
